Gene set: cellular_component
Species: Homo sapiens
Database: Harmonizome dataset COMPARTMENTS Text-mining Protein Localization Evidence Scores
Description: The part of a cell or its extracellular environment in which a gene product is located. A gene product may be located in one or more parts of a cell and its location may be as specific as a particular macromolecular complex, that is, a stable, persistent association of macromolecules that function together. (Gene Ontology, GO_0005575)
Set type: cellular component
Association: protein-cellular component associations from automated text-mining of biomedical literature
Measurement: association by text-mining

Genes (1652):
INS, ALB, CD4, DNAH8, FN1, TNF, AKT1, TP53, TGFB1, ALPL, ALPP, ALPG, SOD2, CASP3, IL1B, IGF1, CD79A, ESR1, DECR1, CAT, APOB, CRP, CALM1, CALM2, CALM3,
MGAM, MMP9, FOS, IL6, MMP2, JUN, ICAM1, SRC, PLG, F2, TF, FTH1, BAX, FTL, EGFR, F3, APOE, TAC1, POMC, CD44, PTH, ERBB2, CDH1, NGF, IL2,
VWF, CD34, LYZ, CSN1S1, PLA2G1B, MTOR, FGF2, ADCY2, BGLAP, KNG1, ACHE, ACE, SST, SERPINC1, GPX1, GCG, ACP3, TH, PPARG, TIMP1, MPO, GPX4, TLR4, ANXA5, GPX5,
HLA-B, HSPA4, GSTA1, APOA1, GSTA4, GSTA2, PTGS2, LEP, GSTA3, ABCB1, CALCA, PLAT, CCND1, NOTCH1, LPA, PCNA, MMP1, GNRH1, HRAS, VEGFA, RHO, AR, INSR, STAT3, PGR,
GOT2, NPS, NPY, PARP1, CCL2, GLB1, NR3C1, GJA1, CSF2, NOS3, VCAM1, BDNF, NFKBIA, CD40, ITGAM, CASP8, TFRC, CFTR, REN, F8, PLAU, NPPA, RAC1, CXCL8, CREB1,
LPL, RAC3, BCL2L1, LDLR, ACAN, IL1A, SERPINE1, H3-3B, H3-3A, IL4, TLR2, CD86, H3-7, SPP1, HBA2, PRL, GUSB, IGFBP3, HBA1, TSPO, NCAM1, B2M, FGF1, IFNA1, GAPDH,
PPARA, BMP2, TIMP2, GOT1, CCK, SELP, DNTT, SYP, GFAP, NPR1, CDKN2A, CASP9, SEBOX, ITGA2B, FASLG, MAPK8, CCR5, GUCY2C, TXN, CDC42, CHAT, PTPN11, THY1, TNC, CRH,
SCARB1, NT5E, TJP1, MAPT, EDN1, COG2, JAK2, MMP3, VIP, RNASEH2A, ERVW-1, SELE, HSP90AA1, IL10, CD68, CTSD, CD40LG, ENO2, KRAS, ELANE, CAV1, CD19, STAT1, CTSB, OCLN,
ITGA2, PTEN, CDKN1A, SMAD2, MBP, TRH, HMOX1, TNFSF10, GSR, COL1A2, HSPD1, PRF1, AVP, CD80, TNFRSF1A, TPM1, CCN2, LTF, MB, CD36, FOXP3, CARD17P, ACTG1, LAP3, PRTN3,
CHRNA4, BCHE, HLA-A, CALB1, HIF1A, G6PD, PRNP, ATP4A, MMP13, F7, ATP12A, DCN, NTS, SERPINH1, SLC2A1, ATM, MAP2, PVALB, HDAC9, IGHV3-30, APP, PDGFB, DMD, TTR, LCK,
ACTB, HPR, CNR1, HTR1A, MYD88, AFP, TRPV1, PRKN, IGFBP1, CDH2, CXCL12, VCL, RUNX2, CTSS, CDK2, ABCG2, SCARB2, CD38, RYR1, BIRC5, MAPK3, C5AR1, LOX, PTPN12, MMP14,
IRS1, CD5, KLK3, ZHX2, HLA-C, HP, GGT1, PTPRD, TG, IL2RA, VDR, OPRM1, MDM2, CP, REL, ADA, SMAD3, PKM, GRP, NES, CD69, ATP11A, SYK, ODC1, HMGCR,
THBD, PROS1, PTPN3, MUC1, HK1, ESR2, TNFRSF11B, PXN, HMGB1, GLUL, BCL2, MAPK14, GAL, ANK1, SERPINF2, AHR, ABCA1, MDH1, EIF2AK3, DNM2, PLEK, CA2, MDH2, H2AC18, H2AC19,
H2AC20, MYLK, GDNF, GAST, ITGB3, PDYN, HNF4A, GRB2, SOX9, CALB2, NGFR, PLN, GAD2, PYGM, BRCA1, PYGL, PYGB, MBTPS1, MMP7, TYR, CALR, FYN, CCL3, CDK4, CYP2B6,
SHH, SELL, IL3, PTPA, MET, TAT, DPP4, F5, CETP, B3GAT1, MME, GNA11, RELA, F2R, IGFBP2, GNA15, SHBG, GRIA1, CHGA, SMAD4, TOP1, NRAS, TLR9, H2AX, PKLR,
CS, COL1A1, EGR1, ITGAL, CTLA4, PPBP, FLT1, SLC6A4, TNFRSF1B, CXCL10, CD55, AKR1B1, LPO, LGALS3, CDK1, SIRT1, IGF1R, EZR, TNNT2, CLEC2B, IGF2, NFAT5, BMP4, RET, CTRL,
SPARC, EDNRA, TGFB2, FASN, RPS6KB1, MYOD1, BGN, CYP1A1, SDC2, BCR, PROM1, BECN1, FUT4, NOS2, GRIN2B, APOA2, PRKDC, MAP4, CLEC10A, PGF, GHRL, TUBA1A, KRT7, RB1, XIAP,
GZMB, CD59, PPIG, LCAT, CLEC3A, DHFR, VCAN, CR1, PON1, PTHLH, CDH5, PSEN1, KCNMA1, TLR3, ITGA4, ADRB2, H4C13, H4C16, ABCC3, KDR, H4C6, H4C14, H4C3, H4C2, H4C1,
H4C5, H4C4, H4C12, H4C11, H4C9, H4C8, H4C15, FURIN, GHRH, CLDN7, PF4, AIFM1, HAMP, CCNB1, LYN, PCLAF, CLDN1, MUC5B, DRD2, IDH2, FGFR1, MYC, CTNNB1, BCL2L11, TERT,
GSK3B, SMUG1, ANPEP, P2RX7, TAP1, DLL1, BMP7, IAPP, TACR1, DBH, EIF4E, GRM1, CDK5, APOC3, AQP4, EPO, TSC2, GSN, ANXA2, CTSL, PFKM, GHR, NR1H4, THBS1, DDIT3,
CAST, LGALS1, COX5A, GYPE, CD9, TIMP3, TNFSF13B, LEPR, PLCG1, LGALS4, EIF2S1, CDKN1B, MYOG, DAG1, NSF, FBN1, LAMP1, FGFR2, RIGI, SOD3, SLC1A2, BSG, TYMS, SERPINB1, ADCYAP1,
SREBF1, KCNJ11, MYH6, P4HB, MMP8, IRF3, HTR3A, TRAC, EIF4EBP1, XPO1, TTN, CD276, PTCH1, NOD2, GRM5, FCGR1A, NFE2L2, XBP1, SDC1, RAD51, TGFB3, HBEGF, RAC2, CD83, MSN,
NR1I2, BACE1, CBS, CANX, CTSC, SMAD7, HFE, NANOG, FOXO1, AQP2, FBLL1, P2RY2, SLC8A1, HTT, IBSP, HSPA8, TGFBR2, ABCC8, CYB5A, CD33, ERBB3, NPHS1, ABCC2, CD22, EPOR,
ELN, NTF3, CCR2, SRY, NR3C2, HDAC1, CBL, CD63, EDA, CXCR4, AGER, WT1, CD7, RBFOX3, GRIN2A, C3, GABBR1, ADAM17, CA4, CASR, HPGDS, IGFBP5, HPSE, FOXM1, CD46,
HNRNPC, DNMT3B, CYP2E1, COL2A1, PDLIM7, CTSG, DES, ACO2, PTGDS, IL1RN, CD58, KRT8, IVL, PLA2G4A, RARS1, SP1, F9, POR, PIGA, LAMB2, HBE1, SLC4A1, IFNB1, PTPRC, FADD,
KAT5, DIABLO, CYP3A4, SOCS3, CCL5, GLS2, NID1, STAT6, AQP1, IRF1, NLRP3, EEF2, PPY, MGAT4C, PDE4A, GBA1, COL18A1, PLA2G2A, CALD1, OLR1, CCR7, THPO, LCT, NDUFAB1, ANXA1,
GCK, ALK, RPS6, EEF1A1, RDX, CST3, ADM, HCRT, ABCC1, CDSN, CTSK, TLR7, ACKR1, DICER1, GSTM2, CAMK2G, LGALS7, HNRNPDL, MUC2, ADSL, SUCLG2, JAK1, TYRO3, CSN3, CXCL9,
CD81, VIM, TRAF6, NQO1, TFPI, TSHR, ITGB1, ATF4, COMT, ERBB4, FST, LMNA, RNASE3, GJB2, EPB41, NF1, HSP90B1, UCP2, TNNI3, APAF1, SERPINA4, CNTF, BTK, CRYZ, CXCL1,
SLC1A3, XRCC6, RICTOR, ERN1, KCNQ1, MARCHF7, SLC2A2, G6PC1, PSMC6, SOX2, FGF7, PCSK9, CD27, RARA, PYY, FBL, KRT14, HMGA2, RYR2, KRT20, ITGB2, IL5, CYP7A1, FLT3, NELFCD,
MYB, GLS, MAG, CHEK1, CREBBP, KRT18, KITLG, CSF1R, DNMT1, LY96, F12, SRF, UCP1, HSD3B1, MRC1, CSN2, FSHR, HBB, SDF4, KLRK1, KEAP1, CADM1, HNF1A, ATG5, WNT3A,
OGT, PTGS1, MKI67, PIK3C2A, HLA-DRB1, MIF, SYN1, NME2, ILK, CXCR2, LALBA, RNASE1, AGT, MAOA, SMARCA4, PENK, MGP, GAP43, HGF, COL7A1, MAOB, STIM1, CLDN5, KRT5, PTGER4,
ITGA5, GPI, AMH, MNX1, PRDX5, FOLH1, ELAVL1, CASQ2, ATP2A2, HSF1, NOX4, VASP, TRPC3, ITPR1, IL17A, MTHFR, TRPC6, ATF6, TGFBR1, RAG1, HLA-E, PTPN1, S100B, GNAQ, STX1A,
NUCLEOLIN, CASQ1, PLK1, UGT1A1, HLA-G, SP7, PFN1, GSTP1, CAMP, ADORA1, CA9, PGK1, OXTR, LIPE, PI3, NR1I3, VAV1, TRPC1, PDPN, CTSA, ST8SIA2, TNFSF11, CD24, GYPC, SAA1,
SCD, APOH, RELN, GJB1, CMA1, ETS1, GGT2P, TGM2, CCL13, GDF5, PPIA, COMP, FBP1, CD209, SLC18A2, EIF4G1, LRP2, NOG, SCN8A, CCKBR, IL18, ABCC4, SMPD1, GATA4, MCM8,
ATIC, NPPC, BRCA2, NPM1, PKD1, M6PR, MSH6, MATK, ALOX5, MCM7, DDX19B, HPX, JUP, SULT2A1, CLDN4, CXCR3, AURKB, ARPP21, IKBKB, CAV3, CCL4, NFATC1, IDO1, RAG2, KCNJ2,
HBG2, FKBP1A, SGK1, GLI1, MMP12, S100A9, PRLR, FLG, DSP, LTA, PFN2, MOG, ESAM, SCN2A, PDE5A, F10, DSG1, CYP1A2, PSENEN, MAPK1, STAR, MMP10, GATA3, LRP5, GAD1,
MGAT5, CTTN, AGTR1, MSH2, ADAM10, OGDH, SMARCA2, CSH2, PTGIR, FAAH, MMD, CRYAB, AMELY, ITPR3, AMELX, PPP1R12A, UBE2H, PTS, GRM2, NKX2-1, RETN, DCX, RBPJ, JAG1, SAG,
AQP3, GH1, MLH1, COL17A1, TPM3, SERPINA1, CCR3, IRS2, MRE11, F2RL1, SKP1, PTGES, MMUT, NRP1, CA1, SELPLG, SPG7, LUM, KRT19, IVD, TGM1, LIG4, TPH1, PAX2, NRG1,
MUSK, CD163, ORAI1, FLNA, CSK, GSS, CSH1, IGF2R, MLANA, AGO2, MARCKS, GPER1, FGFR3, NR5A1, AGRP, PDGFRB, BIRC3, IFNG, MECP2, UGT1A9, MICA, SEMA3A, CRHR1, GP6, TBX21,
PLIN1, ATR, FCGR2A, CD47, NOD1, YME1L1, TBP, AXIN1, FSCN1, RAB1B, PAK1, SERPINB6, TLR5, PNMT, MTTP, TFAM, DSG3, ARF6, ANGPT1, ARF3, VCP, SLC6A1, SREBF2, PLA2G7, PC,
PFN4, SAR1A, PPARD, ABCB4, LATS1, TRPV4, TRIM37, SPTB, NOTCH4, TRAF3, TNS1, GJB6, KLF4, SYT1, SMO, CRK, CA3, RAP2B, TRPA1, NTF4, CD247, STK11, ABCG1, PNOC, UGT1A5,
CDX2, CTCF, BCS1L, UGT1A8, PAX6, UGT1A4, MRAP, CTNND1, SLC17A7, DSPP, DKK1, YY1, GAA, CCR1, UGT1A10, MYO5A, CXCR1, DNASE1, UGT1A7, GJC1, CORT, CCKAR, ADRB1, SLC17A6, TSKU,
TPO, RHD, NFIX, MCAM, SKP2, ATN1, PTMS, ARRB1, EPCAM, AIF1, NFIC, GYPA, CACNA1S, MMP11, IL7R, GSTM1, CABIN1, SPHK1, HAS2, KLF10, BCL6, SERPINA6, MACROH2A1, EZH2, NEFH,
NDUFA1, CARTPT, LDHA, ATG7, IDH1, UCP3, NHERF1, RXRA, S100A4, ICAM3, GCLC, CFH, PLTP, CD1D, ATP7A, EDN3, NOX1, SDC4, SQSTM1, NAMPT, JAK3, KAT2B, H2BC7, H2BC4, TPI1,
RALA, WNT5A, ARF1, BIRC2, H2BC1, AQP5, FOXP2, MCM2, RPTOR, FGF4, CYBA, SLCO1B1, HAS1, RELB, DCTN1, P2RX2, RPIA, VEGFC, GNRHR, HRH1, H2BC5, H2AB2, IFNA2, H2BC26, MFGE8,
H2BC18, H2BC9, ITGA6, MAPK9, AOC3, CLDN3, IRF6, LAMP2, SLC6A2, CDK6, ABCB11, HDAC2, H2AB1, ADK, UBE2S, PORCN, ALLC, YBX1, H2AZ2, MSTN, LEF1, PLIN2, H2AC8, H2AC4, MECOM,
MX1, GRIA2, NF2, TYK2, FMOD, MACROH2A2, PLA2G10, PDGFRA, ENO1, IL13, H2AC11, IRF7, MUC4, GPHN, GLA, SCN3A, WAS, FGF23, GJD2, MPL, H2AC17, H2AC12, TLR1, H2AJ, IL6R,
H2AC14, H2AC7, KCNA2, ITGB4, MC4R, CD79B, ENGASE, APOBEC3G, CDIPT, CCL20, AREG, ASRGL1, INHA, FES, CLU, NPC1, DDC, GRIA4, RAD50, DNAJB1, SLC6A7, LCN2, CASP7, JUND, POLI,
USF1, NPPB, KL, PCK1, COL3A1, SI, CAMK2B, CAPN2, UGT1A3, AHSG, STAT2, SHMT1, TIA1, FMN1, FDX1, HSPA5, ACE2, FUS, ADAMTS4, HSD11B2, PKN1, PCK2, SNAP23, HBD, SRSF1,
UBE2K, DCT, FABP4, ACTA1, EEA1, NDUFB11, HNRNPA1, CENPV, MEFV, RACK1, SLC18A3, AKT2, COL4A3, BMPR2, SLC4A4, SLC5A5, TBK1, EDNRB, NECTIN1, DCK, ARRB2, MITF, PIK3CA, CIITA, KLRD1,
SMPD2, RIPK1, SCP2, IHH, CASP2, WNT1, FPR1, TAGLN, EEF1A1P6, FCGRT, CD48, ANG, SELENOS, TARDBP, NR0B1, FGF8, C1S, PER2, CYGB, GC, NEFM, HSD17B6, TREH, KCNE1, CD2,
ADRA1D, SSTR2, CX3CR1, MAP1B, NTSR1, S100A8, IARS1, ARSA, HDC, FCGR2B, DLK1, CSF1, KCNA1, NOTCH3, CDC20, FMR1, NEUROD1, MMP25, SFTPB, LHCGR, ID1, ATF3, MYEF2, NME1-NME2, PABPC1,
NTN1, ADCY10, MAEA, NPHS2, LRPAP1, IL7, CCN1, CEACAM1, NFIA, OSM, ACR, MTR, AICDA, SIRPA, GFER, STAT5B, GPR162, ADCY8, EWSR1, ARHGDIA, P2RX1, ABL1, HSD11B1, FKBP4, NFKBIB,
BPI, CREM, UTRN, ADCY6, ZP3, MYH7, GPC3, NCOA1, ARSH, PHB1, SLC29A1, NEDD4L, RAD52, MRPS7, ANXA4, EFNB2, APCS, L1CAM, CUL1, ANGPT2, LORICRIN, JAG2, UCN, FOSB, RASA1,
KCNC1, FOSL1, FCER2, KCNA5, SLK, EPX, PLP1, PANX1, CYP1B1, PNP, MARS1, HTRA1, SLC11A2, GOLPH3, PML, ASIC1, ADORA2A, LRP6, MIB1, PNPLA2, STX2, PTAFR, SPTA1, ENTPD2, SCN4A,
HDAC3, BAG1, P2RX4, VHL, CDC25C, EIF4G2, HPRT1, STAT5A, KLKB1, HEXA, PTN, NFIB, SLC35A2, APEH, XRCC4, SIRT3, RHEB, SIRT2, SRI, IDE, BANF1, CCND3, VLDLR, SP6, P2RX3,
APC, AMBP, PSEN2, RAB3A, HDAC6, LYVE1, CSNK2A1, SFTPC, CALCR, HLA-DMA, HSPA1A, IGFBP6, HRH2, RHCE, NEDD4, DMRTA1, MCF2, HMGA1, NLE1, PRDX6, RPE65, PNMA2, ADRA1B, AMPH, CDK9,
BMP1, CHKA, GP9, GZMA, BMI1, GCGR, SEPTIN5, COLQ, PMEL, SCN10A, GP2, FBXO32, NR0B2, SCGB1A1, PTBP1, CYP2D6, MYCN, CPB1, CCND2, BST2, OTC, TRPM8, TICAM2, MAP1LC3B, NOTCH2,
SCN5A, TRPM7, THRA, CA12, FXN, MAP2K1, SLC26A4, DAXX, CD99, SLC25A16, TBX1, PRKD1, MIP, ATP2C1, INA, IL15, KCNJ10, SERPINE2, TYMP, NOTCH2NLA, DAO, MANBA, RBP1, SFRP1, TCF3,
MC1R, CAV2, OAT, STAT4, DUOX1, KLRC1, ZEB1, MPIG6B, TACR2, RDH11, COL4A5, NME3, LARS1, PLA2G6, NME4, PGRMC1, BMP6, RTN4R, FGD1, RTN4, GNAS, CBLIF, TJP2, CDA, GADD45A,
PMP22, CYP2D7, ENPP2, IFNGR1, PLD2, PHF12, PRRC2A, ITGAV, HK2, CCL21, ST14, GALC, CD82, KIT, CYCS, ARHGEF1, GATA2, ADH5, KCNA4, PAPSS1, PREP, GRK2, CNTN2, TOP3A, AVPR2,
MAF, DYSF, PKD2, ADAMTS5, SOCS2, CFD, ABO, ADCY9, IRAK1, PROCR, LIG3, S1PR1, PNLIP, FOLR1, PIGR, FANCD2, LAMA2, ACLY, PTK2, ABHD14A, SRGN, BUB1B, DUOX2, ZP2, ANXA6,
C1R, CEL, DYRK1A, CKM, MYF5, TMPRSS15, AMD1, ADCY3, EPHA2, CEBPB, GHSR, PPP2CA, ADCY1, APOC2, CSNK2B, BFSP2, GJA5, SOST, DNM1L, SRSF2, QDPR, CASP6, RUNX1, NCSTN, MIR21,
GCH1, OPRL1, DLD, CD6, ISL1, KRT1, TNFRSF10B, NDUFA5, GLP1R, ITGB6, ROCK1, PSMA7, FXYD1, TYROBP, FECH, SLC1A5, RAB27A, AXL, LIPC, GRN, ITGB7, C1QBP, EPHB2, BCAN, DHDH,
RBP3, AOX1, PPARGC1A, TAPBP, ADAMTS3, PPP1CA, TRPV5, RCVRN, CFP, AAAS, CX3CL1, MYH11, ALPI, PAPPA, KCNJ1, TIMP4, BCL10, HDAC4, ALDH2, SLC10A2, TRADD, KARS1, RAB1A, CYP2C9, SLC17A5,
PAH, EPHA4, CNOT2, FDPS, LMAN1, GIP, SLC10A1, SOS1, FBN2, NCOR1, UTS2, SFTPD, CPEB1, EPS15, RHAG, LAT, TBXA2R, LRRK2, SULT1A1, CHRD, PIWIL1, AGPS, ADRA1A, RAF1, FOLR2,
CYLD, UGT1A6
